Organism: Homo sapiens
Source: Harmonizome dataset DisGeNET Gene-Disease Associations
Set type: disease
Association: gene-disease associations curated from genetic association studies
Measurement: genetic association by data aggregation from genome-wide association and other genetic association studies

Genes (267):
ACLY ACTB ADAM12 ADCYAP1R1 ADM AFF2 AJAP1 AKT1 ANKRD1 ANXA1 AP5Z1 APC ARHGAP24 ARHGAP35 ARHGDIA ARHGEF16 ARPP21 ASCL1 ATAD2B ATAD3A ATAD3B ATN1 ATRAID ATRX AURKA
BCAN BCL2 BCL2L1 BEX2 BICRA BIRC5 BRAF BTG2 CA8 CA9 CACNA1F CAV1 CCND1 CCNO CD34 CD44 CD63 CD99 CDH1 CDK2 CDK4 CDKN1B CDKN2A CDKN2B CDKN2C
CFL1 CHI3L1 CIB1 CIC CITED4 CNP CNTN2 CNTNAP1 CNTNAP2 COX8A CPE CREB1 CRISP2 CSE1L CSMD2 CSPG4 CTNNB1 CUL3 DAP DAPK1 DCX DERL1 DES DFFB DIRAS3
DMBT1 DNASE1 DSC3 DTX1 DUSP2 DUX4 DYRK1A EDIL3 EDNRB EEF1E1 EGFR EMP3 ENO2 EPAS1 EPHB2 ERCC2 ETV4 EZH2 FGF2 FGFR1 FLT1 FOXP3 FUBP1 FXN GDF15
GDNF GEMIN7 GFAP GLS2 GLUL GPR158 GPR162 GSTM1 GSTP1 GSTT1 H3-3A H3-3B H3C1 H3C10 H3C11 H3C12 H3C2 H3C3 H3C4 H3C6 H3C7 H3C8 HES1 HES6 HEY1
HMGB1 HNRNPA1 HPSE HSPG2 IDH1 IDH2 IGF2BP3 IGFBP2 IL13 IL2 IL2RB INA ITGA2B KCNA5 KIAA1549 KIF1B KLF6 LAMTOR1 LATS2 LGALS1 LGALS3 LHX3 LRIG1 LRIG2 MAFK
MAL2 MAP3K8 MAPK1 MBP MCM6 MDM2 MELK MET MGMT MIB1 MINDY3 MKI67 MMUT MRPL28 MSH6 MT-CO2 MTDH MXD4 MYT1L NAPRT NDC80 NES NF2 NKX2-2 NKX6-2
NOP53 NOS1 NOS2 NOTCH1 NOTCH2 NPY NT5C NXT1 OLIG1 OLIG2 PARVG PAX6 PCNA PDE3B PDGFA PDGFRA PEG3 PIK3CA PIK3CB PIK3CD PIK3CG PLCB1 PLG POT1 POU3F1
PPP1R2C PRDM2 PRDX6 PRSS55 PSMA5 PSMG1 PTAFR PTCH2 PTEN PTGS2 PTPN6 PTPRZ1 RAB3D RAC1 RAD54L RASA1 RB1 REST RGS6 RIMS2 RTN4 RYBP S100A4 SDHB SLC1A1
SLC2A1 SLC5A8 SLC9A1 SMARCA2 SMARCA4 SMARCB1 SNCB SOX10 SOX17 SOX2 SPZ1 SST STAR STMN1 SUB1 SULT1E1 SULT2A1 SYN1 SYP TBATA TERT THBS1 TIMP4 TNC TNF
TNR TP53 TP73 TPPP2 TSC22D1 TSPAN33 TUBB3 TYK2 TYROBP UBE2I UGT8 VEGFA VIM ZAP70 ZAR1 ZNF197 ZNF296

Set: Oligodendroglioma
A well-differentiated (WHO grade II), diffusely infiltrating neuroglial tumor, typically located in the cerebral hemispheres. It is composed predominantly of cells which morphologically resemble oligodendroglia. The neoplastic cells have rounded homogeneous nuclei and, on paraffin sections, a swollen, clear cytoplasm ('honeycomb' appearance). (Adapted from WHO.). A relatively slow-growing glioma that is derived from oligodendrocytes and tends to occur in the cerebral hemispheres, thalamus, or lateral ventricle. They may present at any age, but are most frequent in the third to fifth decades, with an earlier incidence peak in the first decade. Histologically, these tumors are encapsulated, relatively avascular, and tend to form cysts and microcalcifications. Neoplastic cells tend to have small round nuclei surrounded by unstained nuclei. The tumors may vary from well-differentiated to highly anaplastic forms. (From DeVita et al., Cancer: Principles and Practice of Oncology, 5th ed, p2052; Adams et al., Principles of Neurology, 6th ed, p655)|A well-differentiated (WHO grade II), diffusely infiltrating neuroglial tumor, typically located in the cerebral hemispheres. It is composed predominantly of cells which morphologically resemble oligodendroglia. The neoplastic cells have rounded homogeneous nuclei and, on paraffin sections, a swollen, clear cytoplasm ('honeycomb' appearance). (Adapted from WHO)|A well-differentiated (WHO grade II), diffusely infiltrating neuroglial tumor, typically located in the cerebral hemispheres. It is composed predominantly of cells which morphologically resemble oligodendroglia. The neoplastic cells have rounded homogeneous nuclei and, on paraffin sections, a swollen, clear cytoplasm ('honeycomb' appearance). (Adapted from WHO.)|A relatively slow-growing glioma that is derived from oligodendrocytes and tends to occur in the cerebral hemispheres, thalamus, or lateral ventricle. They may present at any age, but are most frequent in the third to fifth decades, with an earlier incidence peak in the first decade. Histologically, these tumors are encapsulated, relatively avascular, and tend to form cysts and microcalcifications. Neoplastic cells tend to have small round nuclei surrounded by unstained nuclei. The tumors may vary from well-differentiated to highly anaplastic forms (MeSH).|A well-differentiated (WHO grade II), diffusely infiltrating neuroglial tumor of adults, typically located in the cerebral hemispheres. It is composed predominantly of cells which morphologically resemble oligodendroglia. The neoplastic cells have rounded homogeneous nuclei and, on paraffin sections, a swollen, clear cytoplasm ('honeycomb' appearance). It generally recurs locally, with median post-operative survival times ranging from 3 to 5 years for patients with all histological grades. (Adapted from WHO.) (Experimental Factor Ontology, EFO_0000632)
Link: https://www.disgenet.org/browser/0/1/0/C0028945
